GO term: host-mediated activation of viral transcription
Species: Homo sapiens
Database: Gene Ontology annotations
Description: A process in which a host organism initiates, promotes, or enhances the normal execution of viral transcription, the synthesis of either RNA on a template of DNA or DNA on a template of RNA.
Identifier: GO:0043923
Synonyms: positive regulation by host of viral transcription; positive regulation of viral transcription by host
Parent terms: is a host-mediated perturbation of viral transcription; is a host-mediated activation of viral process
Aspect: biological process
Evidence codes: IDA direct assay; IGI genetic interaction; IMP mutant phenotype; NAS non-traceable author statement

Genes annotated directly (17):
- CDK9 (cyclin dependent kinase 9): involved in, IDA PMID:10866664
- JUN (Jun proto-oncogene, AP-1 transcription factor subunit): involved in, IDA in interaction with taxon 10633 PMID:2833704
- TAF11 (TATA-box binding protein associated factor 11): involved in, IDA PMID:9108034
- EP300 (EP300 lysine acetyltransferase): involved in, IDA PMID:16687403
- NUCKS1 (nuclear casein kinase and cyclin dependent kinase substrate 1): involved in, IGI with UniProtKB:P04608 in interaction with taxon 11706 PMID:25116364
- CHD1 (chromodomain helicase DNA binding protein 1): involved in, IMP PMID:25297984
- SMARCA4 (SWI/SNF related BAF chromatin remodeling complex subunit ATPase 4): involved in, IMP PMID:16687403
- CCNT1 (cyclin T1): involved in, IDA PMID:10866664; NAS in interaction with taxon 11706 PMID:25116364
- TFAP4 (transcription factor AP-4): involved in, IDA in interaction with taxon 10633 PMID:2833704
- SP1 (Sp1 transcription factor): involved in, IDA in interaction with taxon 10633 PMID:2833704
- SMARCB1 (SWI/SNF related BAF chromatin remodeling complex subunit B1): involved in, IMP PMID:16687403
- ZNF639 (zinc finger protein 639): involved in, IMP in interaction with taxon 11786 PMID:20484494
- HPN (hepsin): involved in, IDA (has input UniProtKB:Q89714) in interaction with taxon 10407 PMID:15614436
- SNW1 (SNW domain containing 1): involved in, IDA PMID:15905409; IMP PMID:19818711
- RRP1B (ribosomal RNA processing 1B): involved in, IMP in interaction with taxon 382835 PMID:26311876
- LEF1 (lymphoid enhancer binding factor 1): involved in, IDA in interaction with taxon 388796 PMID:7657162
- CTDP1 (CTD phosphatase 1): involved in, IDA PMID:15723517

Complexes and other annotated entities (1):
- Positive transcription elongation factor B, CDK9-cyclinT1 complex: involved in, IDA PMID:10866664
